Organism: Mus musculus
Source: Enrichr library MGI Mammalian Phenotype 2017
Set type: genes associated with a phenotype

Genes (71):
Pold1, Acly, Ptk2, Slc40a1, Xrcc1, Hyou1, Chrd, Polg, Hk2, Bmp5, Nckap1, Zfr, Sf1, Dido1, Polg2, Phb2, Tln1, S100a8, Rac1, Pdcd10, Eif2s2, Nr6a1, Cenpu, Tpt1, Adnp,
Prickle1, Nodal, Lias, Nup133, Map1b, Mtap, Suz12, Htt, Cyfip1, Poglut1, Brca2, Fbxl5, Qki, Cops3, Glul, Alg5, Ets2, Gpx4, Ercc3, Pikfyve, Ezh2, Cpap, Metap2, Traip, Ugdh,
Lrpprc, Mybl2, Pik3cb, Snai1, Serpind1, Cript, Ash2l, Dync1h1, Trim33, Gata4, Fgfr1, Zfp568, Txnrd1, Vegfa, Zbtb17, Hsd17b12, Ippk, Nr4a3, Atp2a2, T, Epb41l5

Gene set: MP:0011097 embryonic lethality between somite formation and embryo turning, complete penetrance
